Organism: Mus musculus
Source: miEAA, miRBase Seed family mature

microRNAs (1):
mmu-miR-3074-5p

microRNA set: UUCCUGC
